hormone secretion
Mus musculus, Gene Ontology annotations

The regulated release of hormones, substances with a specific regulatory effect on a particular organ or group of cells.

Identifier: GO:0046879
Parent terms: is a hormone transport; is a signal release
Child terms with annotated genes: histamine secretion involved in inflammatory response (8); peptide hormone secretion (85); gonadotropin secretion (5); parathyroid hormone secretion (2); steroid hormone secretion (8)
Aspect: biological process
Evidence codes: IBA biological aspect of ancestor; IDA direct assay; IEA electronic annotation; IMP mutant phenotype; ISO sequence orthology

Genes annotated directly (6):
- Ffar4 (free fatty acid receptor 4): acts upstream of or within, IDA PMID:15619630 | involved in, IBA
- Glp1r (glucagon-like peptide 1 receptor): acts upstream of or within positive effect, IMP (has input Nppa) PMID:23542788 | involved in, ISO; IEA
- Ltbp4 (latent transforming growth factor beta binding protein 4): acts upstream of or within, IMP PMID:12208849
- Rapgef4 (Rap guanine nucleotide exchange factor (GEF) 4): acts upstream of or within positive effect, IMP (has input Nppa) PMID:23542788
- Stx1a (syntaxin 1A (brain)): involved in, IMP PMID:28596237
- Vamp2 (vesicle-associated membrane protein 2): involved in, IDA PMID:24356748

Further genes annotated to more specific terms (101):
Abcb1a, Abcb1b, Acvr2b, Adcyap1, Adora3, Agt, Anxa1, Aqp1, Btk, Cacna1c, Cartpt, Ccdc186, Cckar, Cdk16, Cga, Cpe, Cplx1, Cplx3, Cyb5r4, Dgat1, Dio2, Ecrg4, Edn1, Edn3, Exoc3l,
Fam3a, Fam3b, Ffar1, Fkbp1b, Foxd1, Fshb, Fshr, Fzd4, Gata3, Ghrh, Ghsr, Gpr119, Hmga1, Hnf1a, Hnf1b, Htt, Ighe, Il1rn, Il6, Ildr2, Inhba, Jagn1, Kcnq1, Lep, Lyn,
Mafa, Mc4r, Myo5a, Neurod1, Niban2, Npff, Park7, Pclo, Pdx1, Prkaca, Ptprn, Ptprn2, Rab11b, Rab11fip2, Rab11fip5, Rab1a, Rab3a, Rab44, Raf1, Rbm4, Rims2, Selenom, Selenot, Slc16a10, Slc16a2,
Slc18a2, Slc30a8, Smad2, Smpd3, Snap23, Snap25, Snapin, Snord32a, Snord33, Snord34, Snord35a, Snx19, Stxbp3, Syt13, Syt4, Syt7, Tacr2, Tbx3, Tmf1, Trpv4, Trpv6, Ube2q1, Vgf, Vip, Wnk4,
Ywhaz
